Organism: Homo sapiens
Source: miEAA, SM2miR mature

microRNAs (33):
hsa-miR-101-3p hsa-miR-1229-3p hsa-miR-130a-3p hsa-miR-141-3p hsa-miR-142-5p hsa-miR-146b-5p hsa-miR-193b-3p hsa-miR-19b-3p hsa-miR-20a-5p hsa-miR-21-5p hsa-miR-212-3p hsa-miR-27b-5p hsa-miR-29b-3p hsa-miR-29c-3p hsa-miR-301a-3p hsa-miR-30b-5p hsa-miR-30c-1-3p hsa-miR-30e-5p hsa-miR-32-5p hsa-miR-323a-5p hsa-miR-370-3p hsa-miR-371a-5p hsa-miR-374a-5p hsa-miR-412-3p hsa-miR-454-5p
hsa-miR-487b-3p hsa-miR-513a-5p hsa-miR-513b-5p hsa-miR-525-5p hsa-miR-625-3p hsa-miR-633 hsa-miR-634 hsa-miR-921

microRNA set: Progesterone
